Organism: Mus musculus
Source: Enrichr library Allen Brain Atlas
Set type: genes expressed above or below the brain average in a brain structure
Resource: http://www.brain-map.org/

Up-regulated or higher (301):
Abcc9, Accs, Adamts1, Adcy6, Adcyap1, Adgrl2, Aff4, Agrp, Aimp2, Alox12, Amigo2, Anks6, Ar, Arhgap36, Armcx3, Arr3, Asb4, Asb6, Ascl2, Atg16l2, Atoh1, Atxn2l, Barx2, Baz2b, Bex3,
Blcap, Brd8, C10ORF54, C14ORF119, C17ORF80, C2ORF49, C8ORF37, Ca8, Camsap1, Cbx5, Ccdc15, Ccl24, Ccn4, Cd300ld, Cd44, Cd8b1, Cdh2, Cdh4, Cdhr2, Cdk20, Cfd, Cited1, Cmtm4, Cnn2, Colec11,
Commd8, Coq8b, Crabp1, Crlf2, Crtc3, Crx, Cst11, Csta1, Ctss, CTSV, Cul7, Cxcl10, CYP21A2, Ddx19b, Ddx39b, Ddx5, Ddx55, Dhcr7, Dio2, Disp3, Dlx1, Doc2b, Dok2, Dpm3, Dync2h1,
Ears2, Ecel1, Efhd1, Efna5, Eif4a3, Eno4, Erp29, Esr1, Esyt3, Ets2, Fam193a, Fbxl12, Fbxo10, Fcer1g, Fcrla, Fezf1, Fgfr3, Fkbp6, Foxb1, Frzb, Fscn2, Fzd5, G6pc1, Gal, Galns,
Galnt1, Gask1a, Gatc, Gca, Gdpd2, Get1, Ghrh, Glod5, Gnai2, Gnb2, Golga5, Gpc3, Gpc4, Gpr101, Gpr149, Gpr35, Gpr85, Gpx3, Grhl2, Gstz1, Gtf2h1, Gtf2h2, Gtf2i, Ngb, Hdac6,
Hdac7, Heatr1, Hdc, Hes1, Hes7, Hnrnpd, Hook3, Hoxa3, Hoxd10, Hsd17b13, Hspa13, Id4, Ido1, Igsf1, Il27ra, Ints8, Isl1, Islr, Itgb5, Itih3, Kcna5, Kcnk2, KIAA0895, Kiss1, Kiss1r,
Klhl36, Kprp, Lars2, Lman1l, Lonrf3, Magel2, Mcrip2, Meig1, Meox2, Mesd, MGC50722, Mki67, Mlc1, Mob3a, Mov10, Mpzl2, Mrgprx2, Mrpl32, Ms4a8a, Mtx2, N4bp1, N4bp2l1, Ndn, Ndufv3, Nenf,
Nipsnap3a, Nlrc4, Nlrp5, Nol3, Nr5a1, Odad4, Ormdl3, Otp, P2ry6, Pak3, Pcsk1, Pcsk1n, Pcyox1, Pdik1l, Peg10, Pfdn2, Pgr, Phkb, Pkd1l1, Plagl1, Plscr3, Plxnc1, Pmch, Poldip3, Pomc,
Popdc1, Prdm6, Prkcsh, Prkd3, Prpf3, Prpsap1, Prpsap2, Prss41, Prss50, Psma8, Rab27a, Rabl2, Rasgrf2, Rbm6, Rccd1, Retn, Ripk3, Ripply3, Rnf138, Rnf139, Rnh1, Rpl35a, Rpl3l, Rpl5, Rpn1,
Rpp21, Rps12, Rps19, Rps6ka6, Rps7, Rrh, Rtl5, S100pbp, Scnn1g, Sdc2, Sdc4, Sell, Senp7, SERPINA3, Setdb2, Sft2d2, Sgpp1, Six1, Slamf1, Slc22a13, Slc2a4, Slc5a11, Slc6a6, Smad5, Smc5,
Smtn, Smtnl2, Spata24, Spint2, Spmap2, Spryd4, Sptlc3, Ssbp4, Ssr1, Stab1, Stmn3, Stmn4, SULT1C3, Tac2, Taf9b, Tars1, TAS2R40, Tbc1d10c, Tbrg4, Tfcp2, Thap1, Thsd1, Tmem176a, Tmem176b, Tmem190,
Tmem209, Tmem35a, Tmem89, Tnpo1, Top3a, Top3b, Tra2b, Trappc5, Trim28, Trip4, Tshr, Tubg2, Txndc5, Ube2q2, UGT2B10, Ulk3, Utf1, Vav1, Vil1, Vps13c, Vps37c, Washc4, Zfp346, Zfp64, Zhx1,
Zmym4

Down-regulated or lower (300):
Igf1r, Tmem98, Gcnt3, Zkscan3, Inpp5j, Slc6a8, Fam135a, Efr3a, Mgst3, Gpd1, Trnp1, ZNF606, Txndc8, Tmtc2, B4galnt3, Trim16, Cpeb3, Rasl12, Asb10, Tcap, Oxr1, Serpinc1, Ano7, Fam131b, Tyro3,
Jmjd4, Cxxc5, Eid2, Sh3pxd2a, C11ORF87, Sertad1, Samm50, Pard6a, Dhx38, Trnau1ap, Klhdc7a, Stat2, Polr1e, Prpf40b, Cbr4, Krt222, Heatr3, Pmel, Tmem63b, Diaph3, Tmem120a, Cel, Wdr62, Rassf5, Tank,
Pgp, Ccdc60, Mtnr1b, C1qtnf5, Tmprss5, Tbx20, Atp2c1, Sack1d, Pcdhb11, Orc1, Crygc, Gtpbp3, Pcdhb3, C1ORF192, Syt7, Ppp3r2, Tjp1, Gapdhs, Pou1f1, Fndc5, Pds5a, Klhl38, Gls2, C8a, Tlk2,
Ttc16, Ubac1, Lipa, Nudt22, Ptpre, Lpin3, Rhobtb1, Afap1, Prr11, Sclt1, Slc25a13, Pkd1l3, Ppp1cb, Pgghg, Mllt6, Cldn16, Chrna5, Mindy3, Plch1, Lgi2, Krt16, Sema3e, Nhlrc1, Gpr158, Pygo1,
LOC101928220, Sord, Ttc21a, Carf, Hnrnpk, Slc75a1, Glrx, Ehd3, Cacng7, CYHR1, Myo1d, Krt12, Spa17, Kdm3b, Fgf5, Trmt2b, Gsn, Cby2, Rasgef1c, Tmed5, Nrip3, Il13, Clgn, Lrig2, Ywhag,
Mmp10, Bcl2l15, Irak3, Aoc3, Insrr, Ybx2, C15ORF61, Map3k13, Kcnj11, Cybrd1, Dexi, Sele, Lrrc8e, Rapgef5, Tbl1xr1, Asb13, Cdk6, Pcdhb6, Rgs7bp, Tchhl1, C14ORF2, Naa50, Ipo8, Kcna1, Scamp2,
Ppil4, Pin4, Gipc2, Vwc2l, Rps19bp1, Rpf1, Fabp2, KIAA0586, Ncapd2, Napg, Cd207, Trim14, Pros1, St3gal6, Dusp23, Ccdc43, Ndufv1, Lin7a, Hectd3, Apol8, Hpse2, Kcns2, Fgf21, Asxl1, Pde12,
LOC100132146, Stam, Cenpw, Sgf29, Hs3st3a1, Ppp1r14a, Il23r, Rab38, Kctd18, Tmem134, Tbc1d5, Cenpl, Zfp804a, Rab37, Ptcd3, Mtg1, Eif2a, Or13d1, Galnt6, Fkbp8, Hoxb5, Dbf4, Pitrm1, Acyp2, Triobp,
Meis2, Cplx1, Krt32, Panx2, Asap2, Kcnc3, Pcdha12, Sfmbt2, Rnf145, Fmr1, Sgk2, Unc79, Gprc5a, Ltb, Dact1, Sun2, Ss18l2, Yrdc, Dcaf6, Msl1, Sphkap, ZNF688, Pttg1, Fiz1, Ppp2r2d,
Scn4b, Tuft1, Slc25a31, Stk39, Ckm, Ankrd34c, Pygo2, Fbxw7, Mrs2, pc, Psmc1, Vgll3, C1ORF111, Heg1, Acox2, UQCRHL, Ube2g1, Sgms2, Fn3k, Reep1, Shroom2, Ubxn8, Coro6, St13, Msh2,
Nkiras1, Atp8b3, Asb11, Sirt1, Inpp5e, Ncapd3, Star, Gk, Recql, Pphln1, Pi15, Tradd, Hoxc5, Klk14, Pxmp4, Pax5, Ube3c, Ccdc91, Gp2, Hapln2, Tulp1, Dmrta1, Pklr, Hnrnph2, Prrt3,
Orai1, Mc2r, Pabir2, Acox3, Trim37, Tnks, Tax1bp3, Rgs6, Cnmd, Tfap4, Chm, Plau, KIAA0355, Stxbp4, Tfip11, Ift20, Llgl1, Atp5mg, Pdss2, Zbtb42, Tmem151b, Zfp526, Kcnk1, Ier5l, Tmem177

Set: central part of VMH
